Disease: atypical Gaucher's disease due to saposin C deficiency
Species: Xenopus laevis
Database: Alliance of Genome Resources disease annotations
Description: A Gaucher's disease that has material basis in compound heterozygous mutation in the PSAP gene on chromosome 10q22.1.
Identifier: DOID:0110961
Synonyms: atypical Gaucher disease due to saposin C deficiency; GDSAPC
Parent terms: is a Gaucher's disease
Evidence codes: IEA electronic annotation

Associated genes (2):
- psap.L (prosaposin (variant Gaucher disease and variant metachromatic leukodystrophy) L homeolog): implicated via orthology, IEA based on PSAP (Hsa)
- psap.S (prosaposin (variant Gaucher disease and variant metachromatic leukodystrophy) S homeolog): implicated via orthology, IEA based on PSAP (Hsa)
